Compound: PD218636
Species: Homo sapiens
Database: Probes & Drugs

Targets (4):
- CA2 (carbonic anhydrase 2): biochemical pActivity 4.31
- CA9 (carbonic anhydrase 9): biochemical pActivity 6.21
- CA12 (carbonic anhydrase 12): biochemical pActivity 5.56
- CA1 (carbonic anhydrase 1): biochemical pActivity 4.26
